Plod3
Mus musculus, miEAA, miRTarBase mature

microRNAs (2):
mmu-miR-124-3p, mmu-miR-181a-5p
